# semicircular canal formation

Organism: Mus musculus
Source: Gene Ontology annotations
Aspect: biological process
Evidence codes: ISO sequence orthology

The developmental process pertaining to the initial formation of the semicircular canal from the otic vesicle. This process begins with the regionalization of the vesicle that specifies the area where the vesicles will form and continues through the process of fusion which forms the initial tubes.

Genes annotated directly (1):
- Hoxa1 (homeobox A1): involved in, ISO

Further genes annotated to more specific terms (1):
Fgf10

Identifier: GO:0060876
Parent terms: is a tube formation; part of semicircular canal morphogenesis
Child terms with annotated genes: semicircular canal fusion (1)
